Organism: Homo sapiens
Source: Human Phenotype Ontology gene annotations

Genes with this phenotype in their diseases (33):
- TSEN54 (tRNA splicing endonuclease subunit 54): pontocerebellar hypoplasia type 2A (OMIM:277470)
- SACS (sacsin molecular chaperone): Charlevoix-Saguenay spastic ataxia (OMIM:270550)
- XRCC4 (X-ray repair cross complementing 4): short stature, microcephaly, and endocrine dysfunction (OMIM:616541, 2/2)
- ATXN10 (ataxin 10): Spinocerebellar ataxia type 10 (ORPHA:98761, frequent); spinocerebellar ataxia type 10 (OMIM:603516, 1/2)
- KCND3 (potassium voltage-gated channel subfamily D member 3): Spinocerebellar ataxia type 19/22 (ORPHA:98772, occasional)
- PAFAH1B1 (platelet activating factor acetylhydrolase 1b regulatory subunit 1): Lissencephaly due to LIS1 mutation (ORPHA:95232, frequent)
- SYT14 (synaptotagmin 14): autosomal recessive spinocerebellar ataxia 11 (OMIM:614229, 1/2)
- WARS2 (tryptophanyl tRNA synthetase 2, mitochondrial): WARS2-related combined oxidative phosphorylation defect (ORPHA:572798, occasional)
- MRE11 (MRE11 double strand break repair nuclease): ataxia-telangiectasia-like disorder 1 (OMIM:604391)
- ATXN8 (ataxin 8): Spinocerebellar ataxia type 8 (ORPHA:98760, occasional); spinocerebellar ataxia type 8 (OMIM:608768)
- ITPR1 (inositol 1,4,5-trisphosphate receptor type 1): spinocerebellar ataxia type 15/16 (OMIM:606658)
- PEX10 (peroxisomal biogenesis factor 10): peroxisome biogenesis disorder 6B (OMIM:614871, 1/2); Autosomal recessive ataxia due to PEX10 deficiency (ORPHA:247815, frequent)
- STT3A (STT3 oligosaccharyltransferase complex catalytic subunit A): STT3A-CDG (ORPHA:370921, frequent)
- PDHB (pyruvate dehydrogenase E1 subunit beta): Pyruvate dehydrogenase E1-beta deficiency (ORPHA:255138, occasional)
- ZFHX3 (zinc finger homeobox 3): spinocerebellar ataxia type 4 (OMIM:600223)
- KCNN2 (potassium calcium-activated channel subfamily N member 2): myoclonic dystonia 34 (OMIM:619724, 3/5)
- PRNP (prion protein (Kanno blood group)): Gerstmann-Straussler-Scheinker syndrome (OMIM:137440)
- INPP5E (inositol polyphosphate-5-phosphatase E): Joubert syndrome 1 (OMIM:213300)
- FGF14 (fibroblast growth factor 14): spinocerebellar ataxia 27A (OMIM:193003)
- TMEM216 (transmembrane protein 216): Joubert syndrome 2 (OMIM:608091)
- TULP1 (TUB like protein 1): Leber congenital amaurosis 15 (OMIM:613843)
- CACNA1A (calcium voltage-gated channel subunit alpha1 A): spinocerebellar ataxia type 6 (OMIM:183086)
- NOP56 (NOP56 ribonucleoprotein): spinocerebellar ataxia type 36 (OMIM:614153)
- SPG7 (SPG7 matrix AAA peptidase subunit, paraplegin): Primary lateral sclerosis (ORPHA:35689, frequent)
- ATXN8OS (ATXN8 opposite strand lncRNA): Spinocerebellar ataxia type 8 (ORPHA:98760, occasional); spinocerebellar ataxia type 8 (OMIM:608768)
- ELOVL4 (ELOVL fatty acid elongase 4): spinocerebellar ataxia type 34 (OMIM:133190, 5/9)
- THG1L (tRNA-histidine guanylyltransferase 1 like): spinocerebellar ataxia, autosomal recessive 28 (OMIM:618800)
- SYNE1 (spectrin repeat containing nuclear envelope protein 1): Autosomal recessive ataxia, Beauce type (ORPHA:88644, occasional)
- MAN2B1 (mannosidase alpha class 2B member 1): alpha-mannosidosis (OMIM:248500)
- FTL (ferritin light chain): Neuroferritinopathy (ORPHA:157846, occasional)
- PLA2G6 (phospholipase A2 group VI): neurodegeneration with brain iron accumulation 2B (OMIM:610217)
- GNB1 (G protein subunit beta 1): Global developmental delay-neuro-ophthalmological abnormalities-seizures-intellectual disability syndrome (ORPHA:488613, occasional); intellectual developmental disorder, autosomal dominant 42 (OMIM:616973, 1/13)
- SPTBN2 (spectrin beta, non-erythrocytic 2): spinocerebellar ataxia type 5 (OMIM:600224)

Further genes annotated to more specific terms (10):
ATXN1, ATXN2, ATXN3, DPM2, EEF2, POLR3B, RARS1, RFC1, STXBP1, TBCD

Phenotype: Impaired smooth pursuit
An impairment of the ability to track objects with the ocular smooth pursuit system, a class of rather slow eye movements that minimizes retinal target motion.
Identifier: HP:0007772
Synonyms: Abnormality of visual tracking; Impairment of visual pursuit
Parent terms: is a Abnormality of ocular smooth pursuit
Child terms with annotated genes: Impaired horizontal smooth pursuit (7); Absent smooth pursuit (4)
